Relations of Homo sapiens MND1 in curated interaction databases, through Pathway Commons

MND1 interacts with ALOX5 (IntAct/BioGRID) [PMID 28514442, 33961781]; APP (BioGRID) [PMID 21832049]; ARHGAP18 (BioGRID) [PMID 33961781]; ARHGEF1 (BioGRID) [PMID 33961781]; BTF3L4 (BioGRID) [PMID 33961781]; CCNL2 (BioGRID) [PMID 33961781]; CHMP1A (BioGRID) [PMID 33961781]; DNAJC2 (BioGRID) [PMID 33961781]; DNM2 (BioGRID) [PMID 33961781]; DNM3 (BioGRID) [PMID 33961781]; EIF1AD (BioGRID) [PMID 33961781]; EIF1AX (BioGRID) [PMID 33961781]; EPS8 (BioGRID) [PMID 33961781]; FYN (BioGRID) [PMID 33961781]; HMGN1 (BioGRID) [PMID 33961781]; IK (IntAct/BioGRID) [PMID 26496610]; LETM1 (BioGRID) [PMID 33961781]; MAP1S (BioGRID) [PMID 33961781]; MAPT (BioGRID) [PMID 33961781]; METTL15 (BioGRID) [PMID 33961781]; METTL18 (BioGRID) [PMID 33961781]; MTERF4 (IntAct/BioGRID) [PMID 28514442, 33961781]; NAA25 (BioGRID) [PMID 33961781]; NSUN4 (IntAct/BioGRID) [PMID 28514442, 33961781]; PARN (BioGRID) [PMID 33961781].
MND1 interacts with PDIA3 (IntAct/BioGRID) [PMID 30021884]; PLCB3 (BioGRID) [PMID 33961781]; PPP1R12A (BioGRID) [PMID 33961781]; PSMC3IP (IntAct/BioGRID) [PMID 16407260, 17639080, 26344197, 26496610, 28514442, 33961781 and 1 more]; PTK2 (BioGRID) [PMID 33961781]; PUS7 (BioGRID) [PMID 33961781]; PYM1 (BioGRID) [PMID 33961781]; RAD51 (BioGRID) [PMID 17639080]; RTF2 (BioGRID) [PMID 33961781]; SBDS (BioGRID) [PMID 33961781]; SH3PXD2B (BioGRID) [PMID 33961781]; SNRPF (BioGRID) [PMID 35831314]; SPAG9 (IntAct/BioGRID) [PMID 28514442, 33961781]; SRP54 (BioGRID) [PMID 33961781]; TOMM34 (BioGRID) [PMID 33961781]; TTC9C (BioGRID) [PMID 33961781]; VRK1 (BioGRID) [PMID 33961781]; ZRANB1 (BioGRID) [PMID 35944360].
MND1 is in a complex with CDK11B (CORUM) [PMID 11960984]; DHX15 (CORUM) [PMID 11960984]; GAS8 (CORUM) [PMID 11960984]; PIN4 (CORUM) [PMID 11960984]; PSMC3IP (IntAct/CORUM) [PMID 14681455, 16407260, 24943459]; RBM28 (CORUM) [PMID 11960984]; RPL10 (CORUM) [PMID 11960984]; RPL10A (CORUM) [PMID 11960984]; RPS9 (CORUM) [PMID 11960984]; RSL1D1 (CORUM) [PMID 11960984]; TPX2 (CORUM) [PMID 11960984]; TUBA1B (CORUM) [PMID 11960984].